# PMC5884424-NIHMS74384-supplement-Supplementary Table 9.Xlsx-Deg CMP Vs MLP up-Unnamed 0

Organism: Homo sapiens
Source: Enrichr library Rummagene signatures
Set type: gene sets mined from supplementary tables of open-access papers
Resource: https://rummagene.com/

Labelled up (472):
ABCC4, ABCE1, ABHD14A, ACAA2, ACADM, ACAT2, ACO1, ACSM1, ACSS2, ACTB, ADK, AEBP2, AHCY, AK4, AK4P3, ALCAM, ALDH18A1, ALDH1A1, ALDH6A1, ALG8, ANKRD28, ANP32E, ANXA1, ARCN1, AREG,
ARL6, ARMCX4, ARV1, ASH2L, ATIC, ATP2B4, ATP5F1B, ATP6V0A2, ATXN1, AXL, B3GLCT, B3GNT7, BAG2, BCAT1, BCL6B, BEND7, BEX3, BIRC2, BLZF1, BRCA2, BSG, BUB1B, BUB3, BZW2, CACUL1,
CACYBP, CALCOCO2, CALU, CANX, CAPN11, CAPZA1, CASP2, CASP3, CAT, CCNB2, CCNDBP1, CCNE2, CCNG1, CCNH, CCT2, CCT3, CCT7, CCT8, CD38, CD55, CD69, CD84, CDC6, CDC7, CDCA7,
CDCA7L, CDK1, CDKN3, CEBPG, CENPH, CENPK, CENPM, CENPS, CENPS-CORT, CENPU, CENPW, CEP20, CERS2, CFH, CHCHD4, CHD7, CHP1, CKAP2L, CKS1B, CLEC9A, CLSPN, CNOT9, CNRIP1, COL4A5, COMT,
COPS3, CPA3, CPVL, CRHBP, CRYGD, CSF3R, CSNK2A2, CST7, CTNNBL1, CUEDC2, CXADR, CXCL1, CXCL2, CXCL3, DARS1, DDX10, DDX5, DGKE, DHFR, DHFR2, DIPK1B, DLD, DNAJC12, DOCK5, DPAGT1,
DRC9, DTL, DUT, EAF2, ECHS1, EGR1, EIF2A, EIF3M, EIF5A2, ELOVL1, ELOVL6, EOGT, EPGN, EPHX2, EPOR, EREG, ERO1A, ERP44, ETAA1, EXOSC3, EXOSC5, FAAP20, FABP5, FABP5P3, FAM124B,
FAM149B1, FAM171B, FAM81B, FANCG, FBN1, FBXO7, FCER1A, FEZ2, FHL2, FKBP11, FOSL1, FREM1, FSTL1, FUCA2, GALNT14, GATA1, GATA2, GDI2, GFPT1, GINS2, GLO1, GLUL, GNAI3, GOLM1, GPI,
GPKOW, GSTM1, GSTM3, GSTM5, HBB, HBD, HBS1L, HDAC2, HDC, HEBP1, HNRNPA2B1, HPGDS, HPRT1, HPS3, HSBP1, HSP90AB1, HSP90AB3P, HSPA5, HSPD1, IDNK, IKZF2, IMPA1, IMPDH1, ING3, INIP,
INO80D, IPO5, IRAK3, ITM2A, JAK3, JPT2, KCNQ5, KCTD15, KEL, KIF15, KIF2C, KIT, KLF9, KNTC1, LANCL2, LDHA, LDHB, LTA4H, LYPLA1, MAGED2, MAPRE1, MCM10, MCM2, MCM3, MCM4,
MCM7, MCTP2, MECOM, MEST, METAP1, METTL25, MGST1, MICAL2, MINPP1, MIX23, MLLT3, MND1, MORF4L2, MORN2, MOSPD3, MPHOSPH6, MPI, MPO, MPP1, MRPL48, MRPS18A, MRPS22, MRPS9, MS4A2, MS4A3,
MS4A4A, MS4A4E, MSH2, MSRB3, MTHFD1, MTHFD2, MTIF2, MTPAP, MTRF1L, MYB, MYCT1, NAMPT, NASP, NEK3, NFIA, NHSL1, NIPSNAP3A, NIPSNAP3B, NME8, NMI, NMT2, NOG, NQO1, NR4A3, NR6A1,
NRSN2, NT5C3A, NT5DC2, NT5M, NUCB2, NUP155, NUP188, NUP58, NUP93, NUP98, OGFOD1, PA2G4, PAICS, PARP1, PARVB, PBX1, PCCB, PCLAF, PCMT1, PDCD4, PDE6D, PDGFC, PDHA1, PDIA4, PDIA5,
PDIA6, PDK1, PDLIM1, PDZD8, PELO, PFKL, PGK1, PHGDH, PHKB, PIGO, PIGW, PKM, PLAC8, PLEKHA8, PLEKHA8P1, PLOD2, PMS1, PNRC2, POLR3F, PON2, PPA1, PPIE, PPM1H, PPP1CB, PPP1R9A,
PPP2R1A, PRADC1, PRDX3, PRKACB, PRKAR2B, PRKG2, PRPF38A, PRPS2, PRSS21, PSMD11, PSMD12, PSMD14, PSTPIP2, PTGS1, PTK2, PUS7, RAB3D, RABEPK, RAD23B, RAD51AP1, RAMP1, RAP2B, RDX, REC8, RHOBTB1,
RIPK2, RIT1, RMND5A, RNF168, RPA2, RPA3, RPRD1A, RPUSD2, RTF2, RTN3, RUVBL1, SAR1A, SDCBP, SEC22B, SELL, SEPTIN11, SERPINB1, SERPINB6, SETMAR, SFXN4, SH3BGRL, SH3D19, SKAP1, SKIL, SLC25A1,
SLC25A27, SLC27A2, SLC35F2, SLC38A5, SLC39A4, SLC39A8, SLCO3A1, SMARCA1, SMIM10L1, SMPDL3B, SMS, SMU1, SNAPIN, SNTB1, SNX2, SORBS1, SORD, SORL1, SPIN4, SRGN, SRPRB, SRSF1, SRSF6, SSR1, STAT5A,
STEAP3, STIP1, STK17B, STMN1, STON2, STRADB, STRN3, STT3A, STXBP1, SUMO3, SVOPL, TAL1, TALDO1, TARS1, TBK1, TBL3, TCF19, TCN2, TCP1, TENT5A, TESMIN, TESPA1, TFR2, TFRC, THRB,
THUMPD1, TIMELESS, TIMMDC1, TMED2, TMED5, TMEM106C, TMEM123, TMEM14B, TMEM14C, TMEM14DP, TMEM14EP, TMEM163, TMX1, TOPBP1, TOR1AIP1, TOR1AIP2, TPI1, TPMT, TPSAB1, TPSB2, TPST1, TRH, TSN, TSPYL1, TSPYL6,
TUBA1B, TULP4, TYMS, UBE2C, UBL4A, UCP2, VBP1, VDAC1, VDAC2, VMP1, VWA5A, WDR41, XRCC6, YES1, YWHAE, YWHAZ, ZBTB16, ZEB2, ZNF367, ZNF410, ZNF426, ZNF451

Study: PMC5884424
